Organism: Gallus gallus
Source: Gene Ontology annotations
Aspect: molecular function
Evidence codes: IBA biological aspect of ancestor; IEA electronic annotation; ISS sequence or structural similarity

Genes annotated directly (5):
- IGFBP4: enables, IBA
- IGFBP2: enables, IBA; ISS
- IGFBP5: enables, IBA
- INSR (insulin receptor): enables, IEA
- A0A8V0XYB6: enables, IBA

GO term: insulin-like growth factor II binding
Binding to insulin-like growth factor II.
Identifier: GO:0031995
Synonyms: IGF-II binding
Parent terms: is a insulin-like growth factor binding
